axon guidance receptor activity
Caenorhabditis elegans, Gene Ontology annotations

Combining with an extracellular messenger and transmitting the signal from one side of the membrane to the other to results in a change in cellular activity involved in axon guidance.

Identifier: GO:0008046
Synonyms: receptor activity involved in axon guidance
Parent terms: is a transmembrane signaling receptor activity
Aspect: molecular function
Evidence codes: IBA biological aspect of ancestor; IDA direct assay

Genes annotated directly (2):
- sax-3 (Protein sax-3): enables, IDA PMID:17901337
- wrk-1 (Ig-like domain-containing protein): enables, IBA
